# azurophil granule

Organism: Homo sapiens
Source: Harmonizome dataset GO Cellular Component Annotations 2025
Set type: cellular component
Association: gene-cellular component associations from curated gene annotations
Measurement: association by literature curation

Primary lysosomal granule found in neutrophil granulocytes. Contains a wide range of hydrolytic enzymes and is released into the extracellular fluid. (Gene Ontology, GO_0042582)

Genes (156):
ABCA13 ACLY ACP3 ACTR10 ACTR2 ADA2 AGA ANKRD44 ANXA11 ANXA2 ARHGAP45 ARL8A ARSA ATP11B ATP6V0C ATP8A1 AZU1 B4GALT1 BPI BST2 C3 C3AR1 C6orf120 CAP1 CCT2
CCT8 CD63 CD68 CDC50A CEACAM6 CEACAM8 CKAP4 CMTM6 CPNE1 CPNE3 CPPED1 CREG1 CTSA CTSC CTSG CYB5R3 DDOST DEFA1 DEFA3 DEFA4 DNAJC13 DNAJC3 DNAJC5 DPP7 DSN1
DYNC1H1 ELANE FABP5 FAF2 FPR1 FRK FTL FUCA1 FUCA2 GAA GALNS GCA GDI2 GGH GLB1 GLIPR1 GM2A GNS GRN GUSB HEBP2 HEXA HEXB HFE HRNR
IMPDH1 IRAG2 IST1 ITM2C LAMP1 LAMP2 LAMTOR1 LPCAT1 LYZ MAGT1 MAN2B1 MANBA MAPK1 MGST1 MNDA MPO NAPRT NAT8 NCSTN NDUFC2 NFAM1 NHLRC3 NPC2 OLFM4 ORM2
PA2G4 PADI2 PIGR PLAC8 PRCP PRDX5 PRKCD PRSS2 PRSS57 PRTN3 PSEN1 PSMD1 PTGES2 PYCARD PYGB RAB37 RAB3D RAB44 RAB5C RAP1B RETN RNASE2 RNASE3 RNASET2 S100A7
SDCBP SERPINA3 SERPINB3 SFTPA2 SLCO4C1 SNAP23 SNAP29 STK11IP STOM STX3 STX7 STXBP2 SURF4 SYNGR1 TINAGL1 TMEM179B TOLLIP TOM1 TRAPPC1 TTR TUBB TUBB4B TXNDC5 UNC13D VAMP1
VAMP7 VAMP8 VAPA VAT1 VCP VNN1

Link: http://amigo.geneontology.org/amigo/term/GO:0042582
